visceral leishmaniasis
Homo sapiens, Rat Genome Database disease ontology annotations

A leishmaniasis that is the most severe form of the disease caused by protozoan parasites of the Leishmania genus, resulting in the infection of the internal organs such as liver, spleen and bone marrow. The symptoms include fever, weight loss, and an enlarged spleen and liver.

Identifier: DOID:9146
Synonyms: black fever; infection by visceral leishmaniasis; kala azar
Parent terms: is a bone disease; is a splenic disease; is a liver disease; is a leishmaniasis
Evidence codes: EXP inferred from experiment; IAGP association of genotype and phenotype; IDA direct assay; IEP expression pattern; IMP mutant phenotype; ISO sequence orthology

Genes annotated directly (36):
- IFNG (interferon gamma): EXP from CTD PMID:1901333 | treatment, ISO PMID:27999013; ISO PMID:3104456
- CD163 (CD163 molecule): exacerbates, IEP PMID:28355218
- IL32 (interleukin 32): ameliorates, IMP PMID:29483288
- MIR155 (microRNA 155): ISO PMID:31182615
- CD40 (CD40 molecule): treatment, ISO PMID:14573667
- CXCL8 (C-X-C motif chemokine ligand 8): EXP from CTD PMID:22461696 | susceptibility, IAGP PMID:25821028 | treatment, IDA PMID:32984951
- CSF2 (colony stimulating factor 2): EXP from CTD PMID:17404324 | treatment, IDA PMID:8035028
- MIR21 (microRNA 21): treatment, ISO PMID:31608064
- CCL4 (C-C motif chemokine ligand 4): IEP PMID:21991751
- CRP (C-reactive protein): EXP from CTD PMID:10467834
- NFE2L2 (NFE2 like bZIP transcription factor 2): treatment, IEP PMID:23729024
- HLA-DQA1 (major histocompatibility complex, class II, DQ alpha 1): EXP from CTD PMID:23291585 | susceptibility, IAGP PMID:23291585
- AICDA (activation induced cytidine deaminase): ISO PMID:31001826
- STAT4 (signal transducer and activator of transcription 4): ISO PMID:24242758
- LTA (lymphotoxin alpha): ISO PMID:15579454 | severity, IAGP PMID:12438370
- LTB (lymphotoxin beta): ISO PMID:12115620
- HMOX1 (heme oxygenase 1): EXP from CTD PMID:22461696 | treatment, IEP PMID:23729024
- IRF5 (interferon regulatory factor 5): ISO PMID:30067973; ISO PMID:32038622
- IL27 (interleukin 27): ISO PMID:27245409
- IL10RA (interleukin 10 receptor subunit alpha): EXP from CTD PMID:15716043
- TLR2 (toll like receptor 2): disease progression, ISO PMID:23589575
- CCR2 (C-C motif chemokine receptor 2): ISO PMID:24818662
- CCR5 (C-C motif chemokine receptor 5): treatment, ISO PMID:24617012
- TNF (tumor necrosis factor): EXP from CTD PMID:1901333; ISO PMID:15579454 | severity, IAGP PMID:12438370
- IL18 (interleukin 18): susceptibility, ISO PMID:16879623
- IL2RB (interleukin 2 receptor subunit beta): susceptibility, IAGP PMID:17108990
- MBL2 (mannose binding lectin 2): IAGP PMID:17357060; IEP PMID:26297290 | disease progression, IEP PMID:17357060 | susceptibility, IAGP PMID:22995279; IAGP PMID:26297290
- SLC11A1 (solute carrier family 11 member 1): EXP from CTD PMID:16597321; IAGP PMID:17067929
- IL10 (interleukin 10): EXP from CTD PMID:15716043; IEP PMID:29745990
- HLA-DRB1 (major histocompatibility complex, class II, DR beta 1): EXP from CTD PMID:23291585
- CXCL10 (C-X-C motif chemokine ligand 10): ISO PMID:16239557
- CD40LG (CD40 ligand): ISO PMID:14573667
- IL6 (interleukin 6): EXP from CTD PMID:17404324
- CCR3 (C-C motif chemokine receptor 3): IEP PMID:15379987
- IL1B (interleukin 1 beta): EXP from CTD PMID:17404324
- PIK3CD (phosphatidylinositol-4,5-bisphosphate 3-kinase catalytic subunit delta): treatment, ISO PMID:27999013
